# positive regulation of synaptic transmission

Organism: Drosophila melanogaster
Source: Gene Ontology annotations
Aspect: biological process
Evidence codes: IMP mutant phenotype

Any process that activates or increases the frequency, rate or extent of synaptic transmission, the process of communication from a neuron to a target (neuron, muscle, or secretory cell) across a synapse.

Genes annotated directly (2):
- cv-c (crossveinless c): involved in, IMP (positively regulates sleep) PMID:24559676
- gbb (glass bottom boat): involved in, IMP PMID:25453556

Further genes annotated to more specific terms (22):
- alpha-Spec (alpha Spectrin)
- beta-Spec (beta Spectrin)
- BicD (Bicaudal D)
- CaMKII (Calcium/calmodulin-dependent protein kinase II)
- CG1909 (uncharacterized protein)
- chico (chico)
- Dysb (Dysbindin)
- Fife (fife)
- FMRFa (FMRFamide)
- FMRFaR (FMRFamide Receptor)
- GluRIIA (Glutamate receptor IIA)
- hiw (highwire)
- KaiR1D (Kainate-type ionotropic glutamate receptor subunit 1D)
- na (narrow abdomen)
- ohgt (ohgata)
- Rab3GAP1 (RAB3 GTPase activating protein subunit 1)
- SH3PX1 (SH3 and PX domain containing 1)
- Smn (survival motor neuron)
- Sol1 (Sol1)
- spas (spastin)
- stas (Stasimon)
- VGlut (Vesicular glutamate transporter)

Identifier: GO:0050806
Synonyms: up regulation of synaptic transmission; up-regulation of synaptic transmission; upregulation of synaptic transmission
Parent terms: is a positive regulation of cell communication; is a positive regulation of signaling; is a modulation of chemical synaptic transmission
Regulates: positively regulates chemical synaptic transmission
Child terms with annotated genes: positive regulation of neurotransmitter secretion (6); positive regulation of synaptic transmission, cholinergic (3); positive regulation of synaptic transmission, dopaminergic (2); positive regulation of synaptic transmission, GABAergic (1); long-term strengthening of neuromuscular junction (2); positive regulation of synaptic transmission, glutamatergic (4); long-term synaptic potentiation (1); positive regulation of neuromuscular synaptic transmission (8)
